Generalized Epilepsy with Febrile Seizures Plus, Type 3
Homo sapiens, Rat Genome Database disease ontology annotations

Identifier: DOID:9005485
Synonyms: GEFS+, TYPE 3; GEFSP3
Parent terms: is a generalized epilepsy with febrile seizures plus; is a familial febrile seizures 8
Evidence codes: IAGP association of genotype and phenotype

Genes annotated directly (1):
- GABRG2 (gamma-aminobutyric acid type A receptor subunit gamma2): IAGP from ClinVar PMID:25741868
